Gene set: ERR2 (ESRRB)
Species: Homo sapiens
Database: Harmonizome dataset MotifMap Predicted Transcription Factor Targets
Set type: transcription factor
Association: target gene-transcription factor associations predicted using known transcription factor binding site motifs
Measurement: association by computational motif search

Genes (353):
ABCG2, ACO2, ACTN2, ADAM33, ADCY4, ADCYAP1R1, ADGRB3, ADORA1, AIFM3, AK5, AKT2, ALDOA, AMPD2, AMPD3, APBB1, APLF, APLP2, ARHGAP15, ATP1B1, ATP2A1, ATP2B1-AS1, ATP6V0C, ATP6V1B1, AUP1, BAHD1,
BANF1, BOLA3-DT, BRD2, BSN, BZW2, C4BPB, C9orf85, CA2, CACNB2, CASK, CAST, CATSPER4, CAVIN3, CBFA2T2, CCNE1, CD1D, CDH20, CDK16, CDKL5, CFB, CHCHD10, CHD2, CHI3L1, CHL1, CKB,
CKMT1A, CKMT1B, CLEC11A, CLUL1, CNOT12, CNTLN, COL6A4P1, COMTD1, CORO2B, COX4I1, COX4I2, COX5B, COX6A1, COX7B, CRTC3, CSF1R, CTRC, CX3CL1, CYC1, DAZAP2, DCTN1, DENND1B, DEPDC5, DEXI, DHRS11,
DLGAP1-AS1, DLGAP4, DOK5, DYNLL2, ELP5, EOMES, EPB41L2, EPHA5, EPN3, EPS8L2, ESRRA, ETFRF1, FAM53C, FAM81A, FANCG, FARSA, FARSB, FBLIM1, FBRSL1, FBXL17, FBXL22, FBXO34, FCRL6, FHOD3, FLJ13224,
FMNL1, FSTL3, FUNDC2, FYCO1, GABPA, GAD2, GAPDH, GDPD1, GK, GLOD5, GLRX5, GMFG, GMPPA, GRIA2, GRIA3, HAVCR2, HERC3, HES1, HNRNPM, HOXA13, HOXC10, HOXC13, HOXD-AS2, HRH2, HSD11B2,
HSD3B7, HSPE1, HSPE1-MOB4, IDH3A, INPP5J, ITGA5, ITGAX, KCNIP3, KCNJ15, KCNMB2, KIAA0586, KIAA1217, KIAA1614, KIF5A, KIRREL3-AS3, KLHL36, KRT10-AS1, LAMB2, LARP1, LHB, LHX5, LINC00649, LINC00951, LMBR1L, LOC100128993,
LOC100288911, LOC642366, LOXL4, LY6G6D, MADD, MAL, MAP2K7, MAP7D1, MAPK13, MAPK8IP1, MARCHF5, MAST4, MBD6, MCRIP2, MDH1, MEI1, MFN1, MGRN1, MGST3, MIB1, MICOS10, MICOS10-NBL1, MIR190B, MIR196B, MIR218-2,
MIR2681, MIR320A, MIR3940, MIR4318, MIR4450, MIR4505, MIR4655, MIR575, MIR759, MRPL48, MSANTD3, MSN, MTX2, MYH7B, MYOG, MYRIP, NBEAL2, NCDN, NCLN, NCOR1, NDP, NDRG4, NDUFAF5, NDUFB5, NDUFS2,
NECTIN3, NEFH, NELFE, NFYC, NHSL3, NOS3, NPR1, NRAP, NRG1, NRSN2, NTF3, NTMT1, NTNG2, NUDT9P1, NUMA1, NXPH4, NYAP1, ODAM, OIP5-AS1, OXR1, OXT, PABPC1L, PCNX3, PDCD11, PDE4D,
PDE6B, PDIA3, PDXK, PDZD7, PGAM1, PGGHG, PKD1L2, PLEKHD1, PLXNC1, PNOC, PNRC1, POLR3GL, POLR3H, POMGNT1, PPIA, PPIF, PPP1R16B, PPP1R3F, PPP6R3, PRMT8, PRND, PTCH1, PTPN13, RAI1, RANBP1,
RASAL1, RDH8, RIMS1, RIPK3, RNASEH2C, RND3, RNF123, RNF139, RP1, RPH3A, RPRD2, RPS6KA1, RRAD, RUSC2, RXRB, SAFB, SDK1, SEMA3F, SEMA4B, SERPINA5, SERPINF1, SERPINI1, SETD5, SF1, SFXN5,
SH2B1, SH3GL2, SHTN1, SLC16A10, SLC16A3, SLC25A22, SLC25A41, SLC2A4, SLC30A7, SLC37A2, SLC38A3, SLC4A8, SLC6A1, SLC6A12, SLC6A17, SLIT2, SNHG7, SNN, SNORA30, SNORD59A, SNORD61, SNPH, SNTG1, SORT1, SOX2-OT,
SPEG, SPIN1, SRMS, STOML1, SUSD3, SYNGR1, SYT17, TAB1, TBC1D24, TBC1D9B, TBX5-AS1, TCP11L2, TET2, TFEB, TFF3, TIMM17A, TLN1, TMEM161B-DT, TMEM43, TMEM72, TMOD1, TNFAIP2, TNNI3, TOGARAM2, TOMM40,
TOX2, TRAIP, TRIM32, TRIM47, TRIM67, TRIM73, TUBB3, UBE2M, UNC5D, USHBP1, USP8, VAMP2, VASP, VPS13D, WBP1L, WDFY3-AS2, WWC1, WWP1, YWHAH, ZBTB33, ZBTB43, ZBTB48, ZDHHC1, ZFP3, ZFYVE21,
ZNF597, ZNF638, ZNF697
